# mating plug formation

Organism: Drosophila melanogaster
Source: Gene Ontology annotations
Aspect: biological process
Evidence codes: IEP expression pattern; ISS sequence or structural similarity; TAS traceable author statement

The deposition of a plug of sperm or other gelatinous material into the opening of the vulva by a male at the termination of copulation. Probably acts to prevent subsequent matings by other males.

Genes annotated directly (4):
- Acp36DE (Accessory gland protein 36DE): involved in, TAS PMID:11869341
- Ebp (Ejaculatory bulb protein): involved in, IEP PMID:11267893; TAS PMID:11869341
- EbpII (Ejaculatory bulb protein II): involved in, ISS
- EbpIII (Ejaculatory bulb protein III): involved in, ISS

Identifier: GO:0042628
Synonyms: copulatory plug biosynthesis; copulatory plug deposition; copulatory plug formation; mating plug deposition
Parent terms: is a reproductive process; part of insemination
